microRNA set: UBE2V2P3
Species: Homo sapiens
Database: miEAA, NPInter mature

microRNAs (1):
hsa-miR-136-3p
